# congenital insensitivity to pain-hypohidrosis syndrome

Organism: Homo sapiens
Source: GenCC gene-disease validity submissions

Genes (1):
- PRDM12 (PR/SET domain 12): strong (autosomal recessive, Labcorp Genetics (formerly Invitae)) PMID:25891934 PMID:26005867; supportive (autosomal recessive, Orphanet) PMID:26005867 PMID:26975306; definitive (autosomal recessive, G2P) PMID:26005867; strong (autosomal recessive, PanelApp Australia) PMID:26005867 PMID:32828702

Identifier: MONDO:0014662
